Set: MP_ABNORMAL_SEROUS_GLAND_MORPHOLOGY
Species: Mus musculus
Database: MSigDB 2026.2.Mm, Mammalian Phenotype Ontology
Description: any structural anomaly of glands that secrete watery albuminous material that often contains enzymes
Exact source: MP:0008052

Members (69):
Agtr2 Aqp12 Atf4 Bhlha15 Bicc1 Braf Ccpg1 Ccr7 Cel Cftr Coro1c Cpa1 Crim1 Cys1 E2f1 Egfr Eif2ak3 Gcgr Gdf11 Gnptab Hes1 Hnf1b Ift88 Invs Isl1
Kcnn4 Lepr Lpo Man2b1 Men1 Mmut Neurod1 Neurog3 Pax7 Pbx1 Pdx1 Pgm3 Pkd1 Pkd2 Pkhd1 Ppt2 Prox1 Prss3b Pzp Rhbdf1 Rph3al Sc5d Sec16a Sec23b Serpinf1
Serpini2 Sirt1 Six1 Slc39a5 Slc40a1 Slc5a7 Socs2 Sox2 Spink1 Sytl1 Thbs1 Tk1 Tlr7 Unk Vamp8 Vipr1 Yipf6 Zeb1 Zfp800
